Disease: ectodermal dysplasia
Species: Rattus norvegicus
Database: Rat Genome Database disease ontology annotations
Description: A syndrome characterized by abnormal development in 2 or more ectodermal structures (hair, nails, teeth, and sweat glands) without other systemic findings.
Identifier: DOID:2121
Synonyms: ACC; anhidrotic ectodermal dysplasia; anhidrotic ectodermal dysplasias; anhydrotic ectodermal dysplasia; anhydrotic ectodermal dysplasias; aplasia cutis congenita
Parent terms: is a syndrome; is a Skin Abnormalities; is a Genetic Skin Diseases; is a Multiple Abnormalities
Child terms with annotated genes: pachyonychia congenita (2); cranioectodermal dysplasia (7); ADULT syndrome (1); Adams-Oliver syndrome (6); cardiofaciocutaneous syndrome (7); Ohdo syndrome (4); Rapp-Hodgkin syndrome (1); Yunis-Varon syndrome (2); junctional epidermolysis bullosa with pyloric atresia (5); cleft lip-palate-ectodermal dysplasia syndrome (1); EEC syndrome (2); Schinzel-Giedion syndrome (1); aplasia cutis-enamel dysplasia syndrome (1); orofacial cleft 7 (1); nonsyndromic aplasia cutis congenita (1); BASAN syndrome (1); ankyloblepharon-ectodermal defects-cleft lip/palate syndrome (1); palmoplantar keratoderma and congenital alopecia 1 (1); dermatopathia pigmentosa reticularis (1); Marshall syndrome (1); Naegeli-Franceschetti-Jadassohn syndrome (1); scalp-ear-nipple syndrome (1); Schopf-Schulz-Passarge syndrome (1); ectodermal dysplasia, ectrodactyly, and macular dystrophy syndrome (1); ectodermal dysplasia 13 (1); pure hair and nail ectodermal dysplasia (2); ectodermal dysplasia 14 (1); oculoectodermal syndrome (1); photosensitive trichothiodystrophy 1 (4); linear skin defects with multiple congenital anomalies 2 (1); Ellis-Van Creveld syndrome (11); Clouston syndrome (3); Johanson-Blizzard syndrome (1); hypohidrotic ectodermal dysplasia (11); focal dermal hypoplasia (4); Papillon-Lefevre disease (1); Ectodermal Dysplasia-Syndactyly Syndrome (1); Focal Facial Dermal Dysplasia (2); Neurocutaneous Syndromes (68); ECTODERMAL DYSPLASIA WITH FACIAL DYSMORPHISM AND ACRAL, OCULAR, AND BRAIN ANOMALIES (1); CONGENITAL HEART DEFECTS AND ECTODERMAL DYSPLASIA (1); ACCES Syndrome (1); Ectodermal Dysplasia-Skin Fragility Syndrome (1); Cleft Lip with or without Cleft Palate, Nonsyndromic, 8 (1); Odontoonychodermal Dysplasia (1); ECTODERMAL DYSPLASIA/SHORT STATURE SYNDROME (1)
Evidence codes: ISO sequence orthology

Genes annotated directly (26):
- Atrx (ATRX, chromatin remodeler): ISO from ClinVar PMID:10995512
- Axin2 (axin 2): ISO from ClinVar PMID:15042511
- Bms1 (BMS1 ribosome biogenesis factor): ISO from CTD; ISO from ClinVar PMID:23785305
- Col7a1 (collagen type VII alpha 1 chain): ISO from ClinVar PMID:25741868
- Dsp (desmoplakin): ISO from ClinVar PMID:25741868
- Eda (ectodysplasin-A): ISO from ClinVar PMID:10951256
- Edar (ectodysplasin-A receptor): ISO from ClinVar PMID:16435307
- Edaradd (EDAR associated via death domain): ISO from ClinVar PMID:11212737; ISO from ClinVar PMID:25741868
- Gjb6 (gap junction protein, beta 6): ISO from CTD; ISO from ClinVar PMID:10610709; ISO from ClinVar PMID:10730756; 1 more
- Gli3 (GLI family zinc finger 3): ISO from ClinVar PMID:20672375
- Itgb4 (integrin subunit beta 4): ISO from ClinVar PMID:11328943; ISO from CTD PMID:18348258
- Krt16 (keratin 16): susceptibility, ISO PMID:7539673
- Krt17 (keratin 17): susceptibility, ISO PMID:7539673
- Krt9 (keratin 9): ISO from ClinVar PMID:22262370
- Map2k2 (mitogen activated protein kinase kinase 2): ISO from ClinVar PMID:17366577
- Nectin1 (nectin cell adhesion molecule 1): ISO PMID:10932188
- Notch1 (notch receptor 1): ISO from ClinVar PMID:25132448
- Pkp1 (plakophilin 1): ISO from ClinVar PMID:25741868; ISO PMID:9326952
- Ptpn11 (protein tyrosine phosphatase, non-receptor type 11): ISO from ClinVar PMID:11992261
- Ranbp2 (RAN binding protein 2): ISO from ClinVar PMID:16435307
- Rhoa (ras homolog family member A): ISO from CTD PMID:31570889
- Ryr1 (ryanodine receptor 1): ISO from ClinVar PMID:25741868
- Tp63 (tumor protein p63): ISO from ClinVar PMID:10535733; ISO PMID:22574117
- Tspear (thrombospondin-type laminin G domain and EAR repeats): ISO from ClinVar PMID:24033266
- Vdr (vitamin D receptor): ISO from ClinVar PMID:11564167
- Wnt10a (Wnt family member 10A): ISO from ClinVar PMID:17847007

Genes annotated directly: ISO from ClinVar (4):
Atp6ap1, Dlx3, Lrp6, Pax9

Further genes annotated to more specific terms (135):
Slc19a3 Nectin4 Kat6b Braf Cyp26c1 Lef1 Traf6 Bglap Bax Bmp4 Evc Cirop Rbpj Arid1b Ttc21b Col11a1 Fosl2 Eogt Mre11 Nf2 Bik Hoxc13 Wdr35 Tgfbr2 Ubr1
Galk1 Smarcb1 Kras Ube3b Tuba8 Itga6 Lztr1 Mmp2 C2cd3 Hdac4 Msh6 Krt85 Hras Spag17 Cdh3 Ccnd1 Ikbkg C8h11orf65 Uba2 Fgfr1 Ift140 Tlk2 Porcn Fig4 Nras
Gnaq Pigl Pcna Vac14 Pnkp Foxi3 Cst6 Ift172 Smarce1 Ercc2 Sufu Tsc1 Tsc2 Kdf1 Vhl Gtf2h5 Ext1 Smarcad1 Ift122 Mvk Plec Ift54 Aldh18a1 Dcaf8 Kremen1
Pik3r5 Cilk1 Nek1 Prkd1 Dync2li1 Ptch2 Mmp9 Ptch1 Flna Nf1 Ifng Gja1 Mmp3 Cftr EdaraddswhKyo Smarca2 Dll4 Rora Eif4ebp1 Gabbr1 Bak1 Spred1 Ctsc Pi4ka Mplkip
Pik3ca Robo3 Grhl2 Map2k1 Il6 Med12 Lrsam1 Atm<em1Kyo> Arhgap29 Ift43 Dync2h1 Epas1 Rasa1 Brpf1 Slc18a1 Tmtc4 Evc2 Setbp1 Wdr19 Rnf135 Krt14 Nfkbia Cox7b Rit1 Twist2
Atm Myo6 Vegfa Il2 Fn1 Snap29 Ccnh Arhgap31 Kctd1 Dock6
